# SIX5_K562_hg19_3

Organism: Homo sapiens
Source: Harmonizome dataset ENCODE Transcription Factor Binding Site Profiles
Set type: transcription factor binding site profile
Association: gene-transcription factor binding site profile associations by binding of transcription factor near transcription start site of gene in cell line
Measurement: transcription factor DNA-binding by ChIP-seq

Genes (679):
AAMP, ABCC5, ABCF2, ACAD8, ACTR1A, ADAT1, ADO, ADSS2, AHCTF1, AHCYL2, AHSA1, AIM2, AIRIM, AKT1S1, ALG14, ALKBH4, ALKBH8, ANKRD13A, AP2B1, AP2S1, APBA3, APLF, ARID4B, ARID5A, ARV1,
ATG4A, ATG4C, ATL3, ATP5F1D, ATP5MF, ATP5MF-PTCD1, ATP5PO, ATP6V1G2, AUP1, AURKAIP1, BAD, BANP, BBS9, BCL6, BET1, BOD1, BTRC, BUB1B, BUB3, C11orf58, C19orf44, C19orf53, C19orf81, C1orf159, C1orf174,
C2CD3, C8orf44, C8orf44-SGK3, CA11, CALCOCO1, CALCOCO2, CALR3, CAND1, CAPN10, CAPN15, CARS1, CCDC117, CCDC124, CCDC146, CCDC150, CCDC163, CCDC174, CCDC90B, CCP110, CCT3, CDC26, CDC45, CDCA3, CDCA8, CDK5,
CDK5RAP2, CDK8, CENPT, CEP104, CEP170, CEP290, CEP350, CFAP95, CFL1, CHCHD3, CHCHD4, CHCHD6, CHEK2, CHMP4B, CIAO1, CIAO2A, CIZ1, CLDND1, CLEC16A, CLP1, CLPB, CLPP, CMPK1, CNOT1, CNPY2,
COMMD9, COPE, COX7B, COX7C, CPAP, CPEB4, CRADD, CREBL2, CRTC2, CSRNP2, CTDP1, CTF1, CTU1, CWC22, CWC27, CXXC1, CYB561D2, DCAKD, DDA1, DDX23, DDX25, DDX47, DDX49, DEDD, DERL1,
DESI2, DFFA, DFFB, DHX33, DNAAF3, DNAJB13, DNAJC17, DNAJC18, DNAJC28, DNM1, DNM1L, DOCK4, DPAGT1, DPF1, DPH2, DPM3, DSTYK, DYNC1I2, DYNC2I2, DYNC2LI1, EIF1B, EIF2A, EIF2B4, EIF2S2, EIF5B,
ELMOD3, ELOC, ELP6, EMG1, EML6, ENOX2, ENY2, EPB41L4A-AS1, ERI3, ERP44, ESS2, EXD2, EXO1, EXOC4, EXOC6B, EXOSC1, FAM168A, FAM185A, FAM222A, FAM53C, FASTKD1, FBF1, FBXL18, FBXL19, FBXL19-AS1,
FBXL9P, FBXO15, FBXO48, FBXO9, FBXW11, FCSK, FEM1A, FGD6, FHIT, FIS1, FOXA3, FTO, FTSJ3, GALM, GATB, GDAP1, GDE1, GEMIN6, GET3, GGPS1, GMPR2, GPBP1L1, GPKOW, GPR108, GPR137,
GPT2, GRK4, GSK3A, GSPT1, GTF2I, GTPBP2, GUSB, GUSBP11, HBP1, HCFC1R1, HDAC8, HIGD2A, HIKESHI, HMBOX1, HSCB, HSD11B1L, HSP90B1, HSPA13, HSPH1, HTRA2, IFRD2, IFT20, IFT46, IFT70A, IFT70B,
IFTAP, IGSF9, ILF3, ING3, INPP5B, INTS9, INVS, IPO7, IPPK, IRF2BP1, ITPR1, IZUMO1, JARID2, JOSD2, KAT7, KBTBD4, KBTBD6, KBTBD7, KCTD21, KIAA0319L, KLHL28, KMT2D, LAMTOR2, LARS1, LEMD2,
LETM1, LHPP, LIN37, LINC00235, LINC00652, LMNB2, LMTK3, LOC100130987, LOC100270804, LOC100287944, LOC100379224, LOC100507250, LRRC41, LRRC45, LRWD1, LTA4H, LUC7L, LYSMD1, MACC1, MAD2L1BP, MAF1, MAMSTR, MAP2K6, MAU2, MAX,
MDH1, MED11, MED15, MED24, MED27, MEN1, MEPCE, METTL17, METTL26, MEX3A, MGRN1, MICOS13, MIR3124, MIR3652, MIR4738, MIR4781, MKKS, MMACHC, MORF4L1, MPI, MRPL19, MRPL24, MRPL32, MRPL42, MRPL44,
MRPL47, MRPL50, MRPL54, MRPS22, MTM1, MTMR8, MTMR9, MTR, MVB12A, MYBL1, MZF1, NAPB, NCDN, NCLN, NDC1, NDUFA13, NDUFB10, NDUFS3, NDUFS7, NEDD8, NEDD8-MDP1, NFKBIB, NFKBIL1, NFXL1, NICN1,
NMT1, NOP14, NOP16, NOP53, NOS3, NOSIP, NPRL2, NR6A1, NT5C3A, NTAN1, NTHL1, NUCB1, NUDCD1, NUDT13, NUP107, NUP153, NUP205, NUTF2, ODR4, ORMDL3, PA2G4, PABPC1, PACRG, PAFAH2, PANK3,
PANK4, PASK, PDCD10, PDE6D, PEMT, PEX12, PEX26, PGM2L1, PHB1, PHB2, PHF12, PHF13, PHF23, PHLPP1, PIGU, PLEKHA1, PNKD, PNPLA6, POLR1A, POLR1G, POLRMT, POP1, PPCDC, PPME1, PPP1R12B,
PPP1R12C, PPP1R13L, PPP1R7, PPP2R5B, PPP6C, PPRC1, PRCC, PRKCI, PRKN, PRPF31, PRPF4, PRR14, PRRG2, PSENEN, PSMA2, PSMB5, PSMC4, PSMC5, PSMD10, PSMD11, PTCD3, PTDSS2, PTOV1, PURG, PUS3,
RAB1A, RAB29, RAB30, RAB34, RAB5C, RAB8B, RABAC1, RAD51B, RALBP1, RALGAPA2, RANBP10, RANGAP1, RBBP9, RBL2, RBM6, RDH14, RETSAT, REXO2, RIC8B, RIDA, RNASEH2A, RNASEH2C, RPGRIP1L, RPIA, RPL18A,
RPL23A, RPL8, RPLP2, RPP40, RPRD1B, RPS13, RPS20, RPS3, RPS6KB2, RPS7, RRAS, RRM1, RSBN1, RTEL1, RTEL1-TNFRSF6B, SAP30, SCAF1, SCAMP3, SCAND2P, SCNM1, SCRIB, SDCCAG8, SEC11C, SEL1L, SERBP1,
SERP1, SERPINI1, SETMAR, SF3B5, SH3BP5L, SHARPIN, SHKBP1, SIPA1L3, SIRT2, SIRT4, SLC25A19, SLC35B4, SLC35E2A, SLC35E2B, SLC37A3, SLC38A9, SLC4A2, SLC52A3, SLMAP, SLX4IP, SMARCAL1, SMIM11, SMIM13, SMPD3, SMUG1,
SNAPIN, SNORA13, SNORD15A, SNORD1C, SNORD42B, SNORD54, SNORD60, SNX1, SNX16, SNX17, SNX27, SPEF1, SREK1IP1, SSR2, ST3GAL2, STARD10, STAU1, STK25, STRA13, STRADB, STRIP1, STXBP5, SUFU, SUGP1, SWT1,
SYMPK, SYNGR4, SYT3, SYT5, SZRD1, TBC1D17, TBC1D31, TBX6, TCEANC2, TERF2, TFAP4, TFEB, TFPT, THAP11, THOC6, THYN1, TIMM13, TIMM21, TIMM22, TM9SF4, TMEM101, TMEM102, TMEM11, TMEM115, TMEM127,
TMEM143, TMEM160, TMEM161A, TMEM208, TMEM245, TMEM33, TMEM43, TMEM59, TMEM69, TMEM94, TMOD3, TMTC3, TNFAIP1, TOGARAM1, TOR1AIP1, TOR2A, TPGS1, TPR, TRAF7, TRAK2, TRAPPC2B, TRAPPC3, TRIP10, TRMT1L, TRPC4AP,
TSACC, TSC2, TSNAX, TSNAX-DISC1, TSNAXIP1, TSSC4, TSSK6, TTC1, TTC13, TTC33, TTC41P, TTI1, TTLL11, TULP2, TXNDC9, U2AF1L4, UBA1, UBAC1, UBE2H, UBL3, UBL7, UBQLN4, UBR2, UCKL1, UFD1,
UFSP2, UNK, UQCR10, UQCRH, USP30, USP31, USP35, USP48, USP5, UTP11, VAPA, VCPIP1, VEZT, VIPAS39, VPS41, VPS50, VRK1, VTI1B, WAPL, WDPCP, WDR87, WNK1, WRAP73, WRN, WRNIP1,
ZBTB7A, ZC3H11A, ZC3HC1, ZCCHC8, ZCWPW1, ZDHHC14, ZDHHC16, ZFYVE1, ZFYVE19, ZFYVE28, ZMAT5, ZNF133, ZNF134, ZNF140, ZNF146, ZNF155, ZNF165, ZNF169, ZNF175, ZNF180, ZNF181, ZNF189, ZNF2, ZNF224, ZNF225,
ZNF226, ZNF227, ZNF230, ZNF235, ZNF239, ZNF26, ZNF260, ZNF268, ZNF277, ZNF317, ZNF32, ZNF324B, ZNF331, ZNF337, ZNF343, ZNF354B, ZNF37A, ZNF37BP, ZNF384, ZNF417, ZNF419, ZNF420, ZNF436, ZNF436-AS1, ZNF444,
ZNF449, ZNF45, ZNF451, ZNF485, ZNF527, ZNF530, ZNF547, ZNF565, ZNF582, ZNF585A, ZNF586, ZNF605, ZNF624, ZNF628, ZNF688, ZNF689, ZNF691, ZNF74, ZNF747, ZNF749, ZNF774, ZNF776, ZNF782, ZNF837, ZNF879,
ZSCAN2, ZSCAN22, ZUP1, ZW10
